Fluanisone
Homo sapiens, DSigDB

Evidence: Therapeutic Target Database

Inhibitor (4):
- ADRA1A (adrenoceptor alpha 1A)
- ADRA1D (adrenoceptor alpha 1D)
- HTR2A (5-hydroxytryptamine receptor 2A)
- ADRA1B (adrenoceptor alpha 1B)
